Set: jak1
Organism: Homo sapiens
Source: Harmonizome dataset GeneRIF Biological Term Annotations
Set type: biological term
Association: gene-biological term associations from literature-supported statements describing functions of genes
Measurement: association by literature curation
Janus kinase 1. Janus kinase 1 (JAK1), is a member of a new class of protein-tyrosine kinases (PTK) characterized by the presence of a second phosphotransferase-related domain immediately N-terminal to the PTK domain. The second phosphotransferase domain bears all the hallmarks of a protein kinase, although its structure differs significantly from that of the PTK and threonine/serine kinase family members. JAK1 is a large, widely expressed membrane-associated phosphoprotein. JAK1 is involved in the interferon-alpha/beta and -gamma signal transduction pathways. The reciprocal interdependence between JAK1 and TYK2 activities in the interferon-alpha pathway, and between JAK1 and JAK2 in the interferon-gamma pathway, may reflect a requirement for these kinases in the correct assembly of interferon receptor complexes. These kinases couple cytokine ligand binding to tyrosine phosphorylation of various known signaling proteins and of a unique family of transcription factors termed the signal transducers and activators of transcription, or STATs. [provided by RefSeq, Jul 2008] (NCBI Entrez Gene Database, 3716)

Genes (45):
- CCL26 (C-C motif chemokine ligand 26)
- CLPTM1 (CLPTM1 regulator of GABA type A receptor forward trafficking)
- CRLF2 (cytokine receptor like factor 2)
- CSF2RB (colony stimulating factor 2 receptor subunit beta)
- IFNA1 (interferon alpha 1)
- IFNB1 (interferon beta 1)
- IKZF1 (IKAROS family zinc finger 1)
- IL22 (interleukin 22)
- IL2RA (interleukin 2 receptor subunit alpha)
- IL4 (interleukin 4)
- IL5 (interleukin 5)
- IL6 (interleukin 6)
- IL6R (interleukin 6 receptor)
- IL6ST (interleukin 6 cytokine family signal transducer)
- IL9R (interleukin 9 receptor)
- JAK1 (Janus kinase 1)
- JAK2 (Janus kinase 2)
- JAK3 (Janus kinase 3)
- LEP (leptin)
- MTOR (mechanistic target of rapamycin kinase)
- MUC1 (mucin 1, cell surface associated)
- MYC (MYC proto-oncogene, bHLH transcription factor)
- NOTCH1 (notch receptor 1)
- OSMR (oncostatin M receptor)
- PHF6 (PHD finger protein 6)
- PIK3CA (phosphatidylinositol-4,5-bisphosphate 3-kinase catalytic subunit alpha)
- PRL (prolactin)
- PTGES (prostaglandin E synthase)
- PTGS2 (prostaglandin-endoperoxide synthase 2)
- PTPN2 (protein tyrosine phosphatase non-receptor type 2)
- ROCK1 (Rho associated coiled-coil containing protein kinase 1)
- SHC1 (SHC adaptor protein 1)
- SOCS3 (suppressor of cytokine signaling 3)
- SOCS5 (suppressor of cytokine signaling 5)
- SRC (SRC proto-oncogene, non-receptor tyrosine kinase)
- STAT1 (signal transducer and activator of transcription 1)
- STAT2 (signal transducer and activator of transcription 2)
- STAT3 (signal transducer and activator of transcription 3)
- STAT5A (signal transducer and activator of transcription 5A)
- STAT5B (signal transducer and activator of transcription 5B)
- STAT6 (signal transducer and activator of transcription 6)
- SYNJ2 (synaptojanin 2)
- TJP2 (tight junction protein 2)
- TSLP (thymic stromal lymphopoietin)
- TYK2 (tyrosine kinase 2)
